Organism: Pseudomonas aeruginosa PAO1
Source: Gene Ontology annotations
Aspect: biological process
Evidence codes: IEA electronic annotation

Genes annotated directly (1):
- ribF (bifunctional riboflavin kinase/FMN adenylyltransferase): involved in, IEA

GO term: FAD biosynthetic process
The chemical reactions and pathways resulting in the formation of FAD, the oxidized form of flavin-adenine dinucleotide.
Identifier: GO:0006747
Synonyms: FAD anabolism; FAD biosynthesis; FAD formation; FAD synthesis; oxidized flavin adenine dinucleotide biosynthesis; oxidized flavin adenine dinucleotide biosynthetic process
Parent terms: is a FAD metabolic process; is a flavin adenine dinucleotide biosynthetic process
